Organism: Mus musculus
Source: RegNetwork

Targets (16):
Cdk4, Cdk1, E2f1, Atp6v1a, Cdk5, Ywhab, Ccnd1, H1f1, Ccna2, Fmr1, Cdk2, Ccnh, Ccnb1, Ccne1, Ywhae, Rara

Regulator: Pura (purine rich element binding protein A)
